# FASTKD2

Organism: Homo sapiens
Source: Harmonizome dataset Pathway Commons Protein-Protein Interactions
Set type: interacting protein
Association: protein-protein associations from low-throughput or high-throughput protein-protein interaction data
Measurement: association by data aggregation

FAST kinase domains 2. This gene encodes a protein that is localized in the mitochondrial inner compartment and that may play a role in mitochondrial apoptosis. Nonsense mutations have been reported to result in cytochrome c oxidase deficiency. [provided by RefSeq, Oct 2008] (NCBI Entrez Gene Database, 22868)

Genes (847):
A1CF, AARS2, AASS, ABCB7, ABCF1, ABT1, ACAD9, ACADVL, ACLY, ACOT9, ADD1, ADD3, AFG3L2, AGBL1, AGK, AHNAK, AIFM1, AIMP1, AIMP2, AKAP1, AKAP8, ALDH18A1, ALDH1B1, ALDH1L2, ALDH2,
ALKBH5, ALYREF, ANXA2, AP2A1, AP2M1, APEX1, API5, ARRB1, ASCC3, ASF1A, ASPH, ATAD3A, ATAD3B, ATIC, ATP5F1A, ATP5F1B, ATP5F1C, ATP5F1D, ATP5MG, ATP5PB, ATP5PD, ATP5PO, ATXN2L, AUH, BCAS2,
BCLAF1, BUD23, BUD31, BYSL, C19orf53, C1QBP, CALD1, CAMK2G, CAMSAP3, CAPRIN1, CAVIN1, CAVIN3, CCAR1, CCDC124, CCDC86, CCDC88C, CCT2, CCT3, CCT4, CCT5, CCT6A, CCT7, CCT8, CDC42, CDC5L,
CDK2AP1, CELF1, CHCHD1, CHD3, CHERP, CHLSN, CHTF18, CIRBP, CKAP4, CKAP5, CLPB, CLPX, CMYA5, CNP, COBLL1, COL17A1, COLGALT1, COQ8A, COX4I1, CPSF1, CPSF2, CPSF6, CPSF7, CPT1A, CPT2,
CRYBG1, CSDE1, CSNK2B, CSTF1, CSTF2, CSTF3, CTNND1, CWF19L1, CWF19L2, DAP3, DARS1, DARS2, DAZAP1, DBR1, DBT, DDOST, DDRGK1, DDX1, DDX17, DDX18, DDX21, DDX23, DDX27, DDX28, DDX39B,
DDX3X, DDX3Y, DDX42, DDX46, DDX47, DDX5, DDX50, DDX54, DDX55, DDX56, DDX6, DECR1, DECR2, DHRS2, DHX15, DHX16, DHX30, DHX38, DHX9, DIS3, DKC1, DLD, DNAH1, DNAJA3, DNAJC9,
DPY30, DRG1, DTYMK, DUS3L, ECH1, ECI1, EEF1B2, EEF1D, EEF1E1, EEF1G, EFTUD2, EHHADH, EIF2S1, EIF2S2, EIF2S3, EIF3A, EIF3B, EIF3C, EIF3D, EIF3E, EIF3F, EIF3G, EIF3H, EIF3I, EIF3K,
EIF3L, EIF3M, EIF4A1, EIF4B, EIF4E, EIF4G1, EIF4H, EIF5B, ELAVL1, EMG1, EML4, ENO1, EPB41L1, EPB41L2, EPRS1, ERAL1, ERH, ERI1, ERLIN2, ESF1, ETFA, EWSR1, EXOSC4, EXOSC5, EXOSC6,
EXOSC7, EXOSC9, FAM120A, FAR1, FARP1, FARS2, FASTKD1, FBL, FEN1, FGFBP1, FHOD1, FIP1L1, FLAD1, FMR1, FN1, FUBP1, FUBP3, FUS, FXR1, G3BP1, G3BP2, GADD45GIP1, GAR1, GEMIN5, GLDC,
GLUD1, GNL3, GPKOW, GRB7, GRPEL1, GRSF1, GRWD1, GTF2B, GTF2E1, GTF2E2, GTF2I, GTF3C1, GTPBP1, GTPBP10, GUF1, GVINP1, H1-0, H1-1, H1-10, H1-2, H1-3, H1-4, H1-5, H3-3A, H4C6,
HACD3, HADHA, HADHB, HARS1, HARS2, HDHD5, HDLBP, HEXIM1, HEXIM2, HK1, HKDC1, HMGB1, HMGB2, HMGB3, HNF4A, HNRNPA0, HNRNPA1, HNRNPA2B1, HNRNPA3, HNRNPAB, HNRNPC, HNRNPD, HNRNPDL, HNRNPF, HNRNPH1,
HNRNPH3, HNRNPK, HNRNPL, HNRNPLL, HNRNPM, HNRNPR, HNRNPU, HNRNPUL1, HNRNPUL2, HPSE, HS2ST1, HSD17B10, HSD17B4, HSDL2, HSPA1B, HSPA8, HSPA9, HSPD1, HTATSF1, IARS1, IFI16, IGF2BP1, IGF2BP2, IGF2BP3, IK,
ILF2, ILF3, IMMT, IMP3, IMPDH2, INTS3, IQGAP1, ISCA1, KARS1, KCTD12, KHDRBS1, KHSRP, KPNA2, KPNB1, LAD1, LARP1, LARP4, LARS1, LDHA, LDHB, LETM1, LIG3, LIN28A, LIN7C, LONP1,
LRPPRC, LRRC47, LRRC59, LSG1, LSM1, LSM14A, LSM14B, LSM2, LSM3, LSM6, LSM7, LUC7L, LUC7L2, LUC7L3, LYZ, MALSU1, MAP4, MAP4K4, MARCKS, MARCKSL1, MARK2, MARS1, MATR3, MCAT, MCCC2,
MCM3, MCM4, MCM5, MCU, ME2, MED1, METTL1, METTL17, MGME1, MICU1, MMAB, MMUT, MOGS, MOV10, MPG, MPHOSPH10, MRM1, MRM3, MRPL1, MRPL10, MRPL11, MRPL12, MRPL13, MRPL14, MRPL15,
MRPL16, MRPL17, MRPL18, MRPL19, MRPL2, MRPL20, MRPL21, MRPL22, MRPL24, MRPL27, MRPL28, MRPL3, MRPL32, MRPL37, MRPL39, MRPL4, MRPL40, MRPL41, MRPL43, MRPL44, MRPL46, MRPL47, MRPL48, MRPL49, MRPL50,
MRPL51, MRPL54, MRPL55, MRPL58, MRPL9, MRPS10, MRPS11, MRPS12, MRPS14, MRPS15, MRPS16, MRPS17, MRPS18A, MRPS18B, MRPS18C, MRPS2, MRPS21, MRPS22, MRPS23, MRPS24, MRPS25, MRPS26, MRPS27, MRPS28, MRPS30,
MRPS31, MRPS34, MRPS35, MRPS5, MRPS6, MRPS7, MRPS9, MRRF, MSH2, MSH6, MTDH, MTFMT, MTG1, MTHFD1, MTHFD1L, MTIF2, MTPAP, MTRES1, MTREX, MYBBP1A, MYC, NAA38, NARS1, NARS2, NAT10,
NCAPD3, NDUFA13, NDUFA9, NDUFAF3, NDUFS1, NDUFS2, NDUFS3, NDUFS8, NDUFV1, NELFA, NELFB, NELFCD, NELFE, NFATC2IP, NGRN, NIPSNAP1, NME1, NME2, NME4, NMT1, NOA1, NOB1, NOC3L, NOC4L, NOLC1,
NONO, NOP14, NOP16, NOP53, NOP56, NOP9, NPLOC4, NPM1, NSUN2, NSUN4, NUCLEOLIN, NUDT21, NUFIP2, NUSAP1, NXF1, OAT, OXA1L, P4HB, PABPC1, PABPN1, PARP1, PARS2, PBXIP1, PCBP1, PCBP2,
PCCB, PDF, PDK3, PECR, PEG10, PEG3, PES1, PGAM5, PGD, PHB1, PHB2, PHF5A, PHLDA3, PIP4K2A, PKP3, PLEC, PLK1, PLOD1, PLOD3, PLRG1, PMPCA, PMPCB, PNN, PNO1, PNPLA6,
PNPT1, POLD1, POLD3, POLDIP2, POLDIP3, POLR1A, POLR1C, POLR1G, POLR2A, POLR2B, POLR2C, POLR2D, POLR2E, POLR2H, POLR2I, POLR3A, POLR3C, POLR3D, POLRMT, POP1, POP4, POP5, PPIG, PPIL4, PPP1CA,
PPP1R10, PRDX4, PRDX5, PRKCI, PRKDC, PRMT1, PRORP, PRP4K, PRPF19, PRPF3, PRPF31, PRPF4, PRPF6, PRPF8, PRRC2A, PRRC2C, PSPC1, PTBP1, PTBP3, PTCD1, PTCD3, PTRH2, PUF60, PUS1, PUS7,
PUSL1, PYCR2, PYCR3, QARS, RANBP2, RARS1, RARS2, RBBP4, RBFA, RBM10, RBM12, RBM14, RBM15, RBM17, RBM19, RBM22, RBM26, RBM27, RBM3, RBM39, RBM42, RBMX, RCC1, RCC1L, RECQL,
RFC1, RFC2, RFC4, RNASEH1, RNMT, RPL10, RPL15, RPL17, RPL18, RPL19, RPL21, RPL22, RPL23, RPL23A, RPL24, RPL26, RPL26L1, RPL27, RPL27A, RPL3, RPL31, RPL32, RPL35, RPL36A, RPL37,
RPL38, RPL4, RPL5, RPL6, RPL7, RPL7A, RPL8, RPLP1, RPLP2, RPN1, RPP30, RPP38, RPS10, RPS11, RPS12, RPS13, RPS14, RPS15, RPS15A, RPS17, RPS18, RPS2, RPS23, RPS24, RPS25,
RPS26, RPS27, RPS28, RPS29, RPS3, RPS3A, RPS4X, RPS4Y1, RPS4Y2, RPS6, RPS7, RPS8, RPS9, RPSA, RPUSD3, RPUSD4, RRP12, RRS1, RSL1D1, RTCA, RTCB, RTRAF, RUVBL1, RXRB, S100A10,
SAFB2, SARS2, SART1, SCAF4, SDAD1, SDHA, SEPTIN2, SEPTIN7, SEPTIN9, SERBP1, SF3A1, SF3A2, SF3A3, SF3B1, SF3B2, SF3B3, SF3B4, SF3B5, SFPQ, SFXN1, SGPL1, SHMT2, SLC1A3, SLC25A1, SLC25A10,
SLC25A11, SLC25A12, SLC25A13, SLC25A18, SLC25A3, SLC25A4, SLC25A5, SLC25A6, SLC3A2, SLIRP, SLTM, SMARCAL1, SMARCC1, SMU1, SMURF2, SND1, SNRNP200, SNRNP70, SNRPA, SNRPA1, SNRPB2, SNRPC, SNRPD1, SNRPD2, SNRPD3,
SNRPE, SNU13, SOX15, SPATS2L, SREK1, SRP14, SRP9, SRPRA, SRPRB, SRRT, SRSF1, SRSF11, SRSF2, SRSF3, SRSF4, SRSF5, SRSF6, SRSF7, SRSF9, SSB, SSBP1, STOML2, STRAP, SUB1, SUCLA2,
SUPT5H, SUPV3L1, SYMPK, SYNCRIP, SYNE1, TAF15, TARDBP, TARS2, TBL2, TCP1, TDRD5, TECR, TEFM, TFAM, TFB1M, TFB2M, TFPI, THBS1, THNSL1, THRAP3, THUMPD1, TIA1, TIAL1, TIMM21, TJP1,
TJP2, TMEM109, TMEM214, TMLHE, TMPO, TOP1, TOX4, TP53, TRA2B, TRAF6, TRIM25, TRIM28, TRIM29, TRMT10C, TRMT112, TRMT2A, TRMT6, TRMT61A, TRMT61B, TRUB2, TSC22D1, TSLIG2, TSLIG3A, TSLIG3B, TSN,
TSR1, TUBA1C, TUBA4A, TUBB, TUFM, TWNK, TXN, U2AF1, U2AF2, U2SURP, UBA52, UBAP2L, UBC, UFL1, UHRF1, UQCRC1, UQCRC2, UQCRFS1, USP10, USP39, USP7, UTP14A, UTP3, VARS2, VDAC1,
VDAC3, XRCC1, XRCC5, XRCC6, XRN2, YARS2, YME1L1, YTHDF1, YTHDF2, YTHDF3, YWHAE, ZC2HC1A, ZC3H11A, ZC3H15, ZC3H4, ZC3HAV1, ZCCHC3, ZCCHC8, ZFP91, ZFR, ZNF787, ZRANB2

Link: http://www.ncbi.nlm.nih.gov/gene/22868
